Disease: Erythrokeratodermia Variabilis, Autosomal Recessive
Species: Homo sapiens
Database: Rat Genome Database disease ontology annotations
Identifier: DOID:9002062
Parent terms: is a erythrokeratodermia variabilis
Evidence codes: IAGP association of genotype and phenotype

Genes annotated directly (1):
- GJB3 (gap junction protein beta 3): IAGP PMID:12019212; IAGP PMID:21564177
